Organism: Danio rerio
Source: Gene Ontology annotations
Aspect: molecular function
Evidence codes: IEA electronic annotation

Genes annotated directly: enables, IEA (14):
bmpr1ba tgfbr2b acvr2aa acvr1l acvr1ba bmpr2a acvr2bb acvrl1 tgfbr2l acvr1bb acvr1c tgfbr2a bmpr1ab acvr2ab

Further genes annotated to more specific terms (1):
- eng (endoglin)

GO term: transmembrane receptor protein serine/threonine kinase activity
Combining with a signal and transmitting the signal from one side of the membrane to the other to initiate a change in cell activity by catalysis of the reaction: ATP protein serine = ADP + protein serine phosphate, and ATP + protein threonine = ADP + protein threonine phosphate.
Identifier: GO:0004675
Parent terms: is a protein serine/threonine kinase activity; is a transmembrane receptor protein kinase activity
Child terms with annotated genes: transforming growth factor beta receptor activity (6); activin receptor activity (5)
